Oryza sativa Japonica Group: curated Gene Ontology annotations (part 4 of 13)
Source: UniProt-GOA
Evidence codes: EXP inferred from experiment; IC inferred by curator; IDA direct assay; IEP expression pattern; IGC genomic context; IGI genetic interaction; IMP mutant phenotype; IPI physical interaction; ISO sequence orthology; ISS sequence or structural similarity; NAS non-traceable author statement; RCA reviewed computational analysis; TAS traceable author statement

positive regulation of unidimensional cell growth (biological process, GO:0051512)
- ILI5 (Transcription factor ILI5): involved in, IMP PMID:27879391
- HD5: involved in, IMP PMID:20566706

post-embryonic development (biological process, GO:0009791)
- LOC_Os01g33410 (Zinc finger BED domain-containing protein RICESLEEPER 4): involved in, TAS PMID:23067104
- LOC_Os05g14940 (Zinc finger BED domain-containing protein RICESLEEPER 1): involved in, IMP PMID:23067104
- LOC_Os03g52310 (Zinc finger BED domain-containing protein RICESLEEPER 2): involved in, IMP PMID:23067104
- LOC_Os05g50640 (Zinc finger BED domain-containing protein RICESLEEPER 3): involved in, TAS PMID:23067104

post-embryonic plant morphogenesis (biological process, GO:0090698)
- G1L3: involved in, ISS
- G1L1: involved in, ISS
- G1L4: involved in, ISS
- G1L8: involved in, ISS
- G1: involved in, IMP PMID:19901325
- G1L5: involved in, ISS
- G1L9: involved in, ISS
- G1L7: involved in, ISS
- G1L2: involved in, ISS
- G1L6: involved in, ISS

post-embryonic plant organ development (biological process, GO:0090696)
- FIE2: involved in, IMP PMID:24020752
- XIAO (Probable inactive leucine-rich repeat receptor kinase XIAO): involved in, IMP PMID:22151303

potassium ion homeostasis (biological process, GO:0055075)
- CCC1: involved in, IMP PMID:21369877
- RCN1: involved in, IMP PMID:24908511
- HKT2;1 (Cation transporter HKT2;1): involved in, IDA PMID:17541409

potassium ion transmembrane transport (biological process, GO:0071805)
- CCC1: involved in, IMP PMID:21369877
- TPKB: involved in, IDA PMID:21224427
- HKT2;4 (Cation transporter HKT2;4): involved in, IDA PMID:20351263; involved in, IDA PMID:21610181

potassium ion transport (biological process, GO:0006813)
- HAK1 (Potassium transporter 1): involved in, IDA PMID:12376644

primary root development (biological process, GO:0080022)
- CINV1: involved in, IMP PMID:18317796

programmed cell death involved in cell development (biological process, GO:0010623)
- SAG39: involved in, ISS

protein K63-linked ubiquitination (biological process, GO:0070534)
- PRP19 (Pre-mRNA-processing factor 19): involved in, ISS

protein autophosphorylation (biological process, GO:0046777)
- CPK18: involved in, IDA PMID:25035404
- CR4: involved in, IDA PMID:22899082
- LECRKS7: involved in, IDA PMID:31833176

protein autoubiquitination (biological process, GO:0051865)
- Os01g0823900 (RING-type E3 ubiquitin transferase): involved in, IMP PMID:28163713
- XB3: involved in, IDA PMID:17172358

protein catabolic process (biological process, GO:0030163)
- REP1 (Cysteine endopeptidase Rep1): involved in, IDA PMID:8706734

protein complex oligomerization (biological process, GO:0051259)
- HSP16.9A (16.9 kDa class I heat shock protein 1): involved in, IDA PMID:10548530

protein folding in endoplasmic reticulum (biological process, GO:0034975)
- PDIL1-1: involved in, IMP PMID:20627947
- BIP1 (Heat shock 70 kDa protein BIP1): involved in, IMP PMID:19567376

protein homotetramerization (biological process, GO:0051289)
- PDS: involved in, ISS

protein homotrimerization (biological process, GO:0070207)
- CUTA1 (Protein CutA 1, chloroplastic): involved in, IPI with UniProtKB:Q109R6 PMID:18154307
- LOC_Os02g56130: involved in, IPI with UniProtKB:P17070 PMID:11851910
- HAL3: involved in, IDA PMID:19543273

protein maturation (biological process, GO:0051604)
- Os03g0733800 (thiol oxidase): involved in, IMP PMID:19666483

protein phosphorylation (biological process, GO:0006468)
- HK6 (Probable histidine kinase 6): involved in, IDA PMID:22642989
- SAPK6 (Serine/threonine-protein kinase SAPK6): involved in, IDA PMID:22301130; involved in, IDA PMID:21055780
- HK4 (Probable histidine kinase 4): involved in, IDA PMID:22642989
- SIT1: involved in, IDA PMID:24907341
- SIT2: involved in, ISS PMID:24907341
- SAPK2: involved in, IDA PMID:22301130

protein storage vacuole organization (biological process, GO:1990019)
- NSF: involved in, IMP PMID:25848690
- VPE1 (Vacuolar-processing enzyme beta-isozyme 1): involved in, IMP PMID:19933265

protein sumoylation (biological process, GO:0016925)
- SIZ1 (E3 SUMO-protein ligase SIZ1): involved in, IDA PMID:20561251
- SIZ2 (E3 SUMO-protein ligase SIZ2): involved in, IDA PMID:20561251

protein targeting to membrane (biological process, GO:0006612)
- DHHC9: involved in, IDA PMID:38180963

protein tetramerization (biological process, GO:0051262)
- SUS2 (Sucrose synthase 2): involved in, IPI with UniProtKB:P30298 PMID:11910009; involved in, IPI with UniProtKB:P31924 PMID:11910009

protein ubiquitination (biological process, GO:0016567)
- UBC5B (Ubiquitin-conjugating enzyme E2 5B): involved in, IDA PMID:12028574
- GW2 (E3 ubiquitin-protein ligase GW2): involved in, IDA PMID:17417637
- SPL11: involved in, IDA PMID:15377756; involved in, IDA PMID:18586868
- PRP19: involved in, IDA PMID:19825583
- LOC_Os03g08920 (E3 ubiquitin-protein ligase Os03g0188200): involved in, IDA PMID:16186120
- LOC_Os06g34450 (E3 ubiquitin-protein ligase Os06g0535400): involved in, IDA PMID:16186120
- PUB57 (U-box domain-containing protein 57): involved in, IDA PMID:19825583
- LOC_Os04g50100 (E3 ubiquitin-protein ligase Os04g0590900): involved in, IDA PMID:16186120
- TUD1 (U-box domain-containing protein 75): involved in, IDA PMID:24299927
- PUB4 (U-box domain-containing protein 4): involved in, IDA PMID:19825583
- EL5.1: involved in, IDA PMID:12028574
- PUB12 (U-box domain-containing protein 12): involved in, IDA PMID:19825583
- IPI1: involved in, IDA PMID:28298520
- UBC5A (Ubiquitin-conjugating enzyme E2 5A): involved in, IDA PMID:12028574
- PUB73 (U-box domain-containing protein 73): involved in, IDA PMID:19825583

proton motive force-driven ATP synthesis (biological process, GO:0015986)
- ATPB (ATP synthase subunit beta, mitochondrial): involved in, IEP PMID:1387558; involved in, ISS PMID:1387558

purine nucleotide metabolic process (biological process, GO:0006163)
- ADK-A (Adenylate kinase 3): involved in, IEP PMID:1302636
- ADK-B (Adenylate kinase 4): involved in, IEP PMID:1302636

rRNA processing (biological process, GO:0006364)
- LOC_Os05g49220 (GTPase ERA-like, chloroplastic): involved in, ISS

reactive oxygen species metabolic process (biological process, GO:0072593)
- MT4C: involved in, IMP PMID:21297036
- MT2C (Metallothionein-like protein 2C): involved in, IMP PMID:15220467

reciprocal meiotic recombination (biological process, GO:0007131)
- MER3 (ATP-dependent DNA helicase MER3 homolog): involved in, IMP PMID:19470578
- NBS1: involved in, ISS
- CRC1: involved in, IMP PMID:23943860
- DMC1A (Meiotic recombination protein DMC1 homolog A): involved in, IMP PMID:26960731
- MSH5: involved in, IMP PMID:23220939
- PTD (Protein PARTING DANCERS homolog): involved in, IMP PMID:31266799; involved in, IMP PMID:30589140
- ZEP1: involved in, IMP PMID:20154151
- SPO11-4: involved in, IMP PMID:21637817
- SHOC1 (Protein SHORTAGE IN CHIASMATA 1 homolog): involved in, IMP PMID:30589140; involved in, IMP PMID:31266799
- DMC1B (Meiotic recombination protein DMC1 homolog B): involved in, IMP PMID:26960731
- HEI10: involved in, IMP PMID:22792078
- ZIP4: involved in, IMP PMID:22393242
- SPO11-1: involved in, IMP PMID:20625906

regulation of DNA-templated transcription (biological process, GO:0006355)
- Os08g0471401 (BHLH domain-containing protein): involved in, IC PMID:16896230
- LF (Transcription factor LATE FLOWERING): involved in, IDA PMID:21549224
- ETR2 (Ethylene receptor 2): involved in, IMP PMID:19417056
- Os03g0797600 (BHLH domain-containing protein): involved in, IC PMID:16896230
- Os05g0103000 (BHLH domain-containing protein): involved in, IC PMID:16896230
- Q75KP4 (BHLH domain-containing protein): involved in, IC PMID:16896230
- Os01g0865600 (BHLH domain-containing protein): involved in, IC PMID:16896230
- Os06g0724800 (BHLH domain-containing protein): involved in, IC PMID:16896230
- LOC_Os01g65080 (Zinc finger protein STOP1 homolog): involved in, IC PMID:16896230
- PIL15: involved in, IDA PMID:17485859
- AP2-2 (APETALA2-like protein 2): involved in, IMP PMID:22003982
- Os06g0653200 (BHLH domain-containing protein): involved in, IC PMID:16896230
- Os02g0726700 (BHLH domain-containing protein): involved in, IC PMID:16896230
- WRKY45-1: involved in, IDA PMID:17601827
- Os01g0707500 (BHLH domain-containing protein): involved in, IC PMID:16896230
- Os04g0565900 (BHLH domain-containing protein): involved in, IC PMID:1847888
- Os04g0493100 (BHLH domain-containing protein): involved in, IC PMID:16896230
- NAC076: involved in, ISS
- MOF1: involved in, IDA PMID:32680975
- Os02g0564700 (BHLH domain-containing protein): involved in, IC PMID:16896230
- Os06g0570900 (BHLH domain-containing protein): involved in, IC PMID:16896230
- ABI5: involved in, IDA PMID:17604002; involved in, IDA PMID:18236009
- LFL1: involved in, IDA PMID:17913295
- Os05g0228400 (BHLH domain-containing protein): involved in, IC PMID:16896230
- Os01g0575200 (BHLH domain-containing protein): involved in, IC PMID:16896230
- TDR: involved in, IC PMID:16896230
- Os11g0523700 (BHLH domain-containing protein): involved in, IC PMID:16896230
- Os03g0811400 (BHLH domain-containing protein): involved in, IC PMID:16896230
- OSH1: involved in, IMP PMID:8104574
- Os02g0433600 (BHLH domain-containing protein): involved in, IC PMID:16896230
- BHLH148 (Transcription factor BHLH148): involved in, IC PMID:16896230
- Os06g0275600 (BHLH domain-containing protein): involved in, IC PMID:16896230
- Os01g0218100 (BHLH domain-containing protein): involved in, IC PMID:16896230
- Os03g0639300 (Os03g0639300 protein): involved in, IC PMID:16896230
- Os08g0483900 (BHLH domain-containing protein): involved in, IC PMID:16896230
- EAT1: involved in, IDA PMID:23385589; involved in, IC PMID:16896230
- BCL2: involved in, IC PMID:16896230
- Os07g0676600 (Plant bHLH transcription factor ACT-like domain-containing protein): involved in, IC PMID:16896230
- TRAB1: involved in, IDA PMID:10611387
- Os01g0915600 (BHLH domain-containing protein): involved in, IC PMID:16896230
- MYC2 (Transcription factor MYC2): involved in, IC PMID:16896230
- WRKY5: involved in, IDA PMID:31505875; involved in, IDA PMID:34718775
- Os03g0759700 (BHLH domain-containing protein): involved in, IC PMID:16896230
- SIGA: involved in, IMP PMID:17651366
- Os11g0601700 (BHLH domain-containing protein): involved in, IC PMID:16896230
- Os12g0589000 (BHLH domain-containing protein): involved in, IC PMID:16896230
- Os02g0691500 (BHLH domain-containing protein): involved in, IC PMID:16896230
- Os02g0116600 (BHLH domain-containing protein): involved in, IC PMID:16896230
- AID1: involved in, ISS PMID:15247409
- ASR5 (Abscisic stress-ripening protein 5): involved in, IDA PMID:22676236
- Os09g0474100 (BHLH domain-containing protein): involved in, IC PMID:16896230
- BZIP46: involved in, IDA PMID:22301130
- BHLH094 (Transcription factor BHLH094): involved in, IC PMID:16896230
- Os03g0188400 (BHLH domain-containing protein): involved in, IC PMID:16896230
- Os05g0337200 (Plant bHLH transcription factor ACT-like domain-containing protein): involved in, IC PMID:16896230
- Q69WX7 (BHLH domain-containing protein): involved in, IC PMID:16896230
- Os02g0548100 (BHLH domain-containing protein): involved in, IC PMID:16896230
- IRO2: involved in, IDA PMID:16887895
- PIL13: involved in, IDA PMID:17485859
- Os01g0230200 (BHLH domain-containing protein): involved in, IC PMID:16896230
- TIP2 (Transcription factor TIP2): involved in, IC PMID:16896230
- Os08g0524800 (BHLH domain-containing protein): involved in, IC PMID:16896230
- Os01g0196300 (BHLH domain-containing protein): involved in, IC PMID:16896230
- Os04g0618600 (BHLH domain-containing protein): involved in, IC PMID:16896230
- Os09g0410700 (BHLH domain-containing protein): involved in, IC PMID:16896230
- Os05g0163900 (Os05g0163900 protein): involved in, IC PMID:16896230
- Os12g0111400 (Os12g0111400 protein): involved in, IC PMID:16896230
- Os09g0475400 (BHLH domain-containing protein): involved in, IC PMID:16896230
- Os03g0725800 (BHLH domain-containing protein): involved in, IC PMID:16896230
- Os08g0138500 (BHLH domain-containing protein): involved in, IC PMID:16896230
- IDEF1 (B3 domain-containing protein IDEF1): involved in, IDA PMID:18025467
- APO1: involved in, IMP PMID:15950602; involved in, IMP PMID:17666027
- Os02g0315600 (BHLH domain-containing protein): involved in, IC PMID:16896230
- Os08g0477900 (BHLH domain-containing protein): involved in, IC PMID:16896230
- BHLH3 (Transcription factor BHLH3): involved in, IDA PMID:22437844; involved in, IC PMID:16896230
- Os08g0490000 (BHLH domain-containing protein): involved in, IC PMID:16896230
- BHLH156 (Transcription factor BHLH156): involved in, IC PMID:16896230
- SHI1: involved in, IDA PMID:30914468
- Os05g0585900 (Os05g0585900 protein): involved in, IC PMID:16896230
- NAC002: involved in, IDA PMID:20632034
- Os02g0257500 (BHLH domain-containing protein): involved in, IC PMID:16896230
- Os02g0178700 (IBH1-like N-terminal domain-containing protein): involved in, IC PMID:16896230
- EHD2: involved in, IMP PMID:18725639
- BHLH062 (Transcription factor BHLH062): involved in, IC PMID:16896230
- BHLH6: involved in, IDA PMID:33128314; involved in, IDA PMID:22456953; involved in, IC PMID:16896230
- BHLH133 (Transcription factor BHLH133): involved in, IC PMID:16896230
- Os09g0468700 (BHLH domain-containing protein): involved in, IC PMID:16896230
- Os03g0338400 (Plant bHLH transcription factor ACT-like domain-containing protein): involved in, IC PMID:16896230
- Os08g0543700 (Transcription factor): involved in, IC PMID:16896230
- AP2-3 (APETALA2-like protein 3): involved in, IMP PMID:22003982
- Os08g0432800 (BHLH domain-containing protein): involved in, IC PMID:16896230
- Os06g0496400 (BHLH domain-containing protein): involved in, IC PMID:16896230
- Os09g0455300 (BHLH domain-containing protein): involved in, IC PMID:16896230
- BHLH004 (Basic helix-loop-helix protein 004): involved in, IC PMID:16896230
- STAR3: involved in, IMP (happens during cellular response to stress) PMID:19880795
- BHLH089 (Transcription factor BHLH089): involved in, IC PMID:16896230
- Os12g0597800 (BHLH domain-containing protein): involved in, IC PMID:16896230

regulation of G2/M transition of mitotic cell cycle (biological process, GO:0010389)
- FSM: involved in, TAS PMID:18538315

regulation of RNA biosynthetic process (biological process, GO:2001141)
- SIGA: involved in, IMP PMID:17651366

regulation of adaxial/abaxial pattern formation (biological process, GO:2000011)
- ADL1: involved in, IMP PMID:19665012

regulation of antifungal innate immune response (biological process, GO:1905034)
- WRKY28: involved in, IMP PMID:21726398; involved in, IMP PMID:23462973

regulation of auxin polar transport (biological process, GO:2000012)
- SAUR39: involved in, IMP PMID:19700562
- VLN2: involved in, IMP PMID:26486445
- PID: involved in, NAS PMID:17303594
- LA1 (Protein LAZY 1): involved in, IMP PMID:17468779

regulation of brassinosteroid mediated signaling pathway (biological process, GO:1900457)
- ILI5: involved in, IMP PMID:27879391
- TUD1: involved in, IMP PMID:24299927
- OFP8 (Transcription repressor OFP8): involved in, IMP PMID:27332964

regulation of cell differentiation (biological process, GO:0045595)
- LSD1: involved in, IMP PMID:15915636

regulation of cell growth (biological process, GO:0001558)
- ER1: involved in, IMP PMID:29692796
- ER2 (LRR receptor-like serine/threonine-protein kinase ER2): involved in, IMP PMID:29692796
- VLN2: involved in, IMP PMID:26486445
- ADL1: involved in, ISS
- HAL3: involved in, IMP PMID:19543273

regulation of cell population proliferation (biological process, GO:0042127)
- ADL1: involved in, ISS
- RTFL3: involved in, IMP PMID:25701405
- KIN4A: involved in, IMP PMID:20444225
- APO1: involved in, IMP PMID:19386809

regulation of cell size (biological process, GO:0008361)
- FCA (Flowering time control protein FCA): involved in, IMP PMID:17597396

regulation of cell wall organization or biogenesis (biological process, GO:1903338)
- KIN13A (Kinesin-like protein KIN-13A): involved in, IMP PMID:20587735

regulation of cellular response to heat (biological process, GO:1900034)
- CATB: involved in, IDA PMID:29464319

regulation of chromosome segregation (biological process, GO:0051983)
- CENH3: involved in, IDA PMID:16877494

regulation of defense response (biological process, GO:0031347)
- BHLH3: involved in, IMP PMID:22437844
- WRKY71: involved in, IMP PMID:18175928; involved in, IMP PMID:16919842

regulation of defense response to bacterium (biological process, GO:1900424)
- GH3.8: involved in, IMP PMID:18192436

regulation of defense response to fungus (biological process, GO:1900150)
- WRKY45-1: involved in, IMP PMID:17601827; involved in, IMP PMID:19700558
- SERK2: involved in, IMP PMID:15968510
- NAC048: involved in, IMP PMID:17587305
- PI21: involved in, IMP PMID:19696351; involved in, IMP PMID:26740780
- DSP2 (Inositol diphosphatase DSP2): involved in, IMP PMID:22514699

regulation of defense response to insect (biological process, GO:2000068)
- Os01g0797600: involved in, IMP PMID:21831212

regulation of defense response to virus (biological process, GO:0050688)
- NINJA1 (Ninja-family protein 1): NOT involved in, IMP PMID:40074903
- NINJA2 (Ninja-family protein 2): NOT involved in, IMP PMID:40074903

regulation of developmental vegetative growth (biological process, GO:1905613)
- FL: involved in, IMP PMID:21910771

regulation of endosperm development (biological process, GO:2000014)
- FLO6 (Protein FLOURY ENDOSPERM 6, chloroplastic): involved in, IMP PMID:24456533
- NAC20: involved in, IMP PMID:32989010
- AP2-1: involved in, IMP PMID:20713616
- ADL1: involved in, ISS
- NAC26: involved in, IDA PMID:32989010
- ENL1 (SNF2 domain-containing protein ENL1): involved in, IMP PMID:25327517
- LFR: involved in, IMP PMID:32808364

regulation of ethylene biosynthetic process (biological process, GO:0010364)
- Os01g0797600: involved in, IEP PMID:21966459; involved in, IMP PMID:23420309; involved in, IMP PMID:21831212

regulation of ethylene-activated signaling pathway (biological process, GO:0010104)
- EIL2: involved in, IDA PMID:19798512; involved in, IMP PMID:25995326
- EIN2 (Protein ETHYLENE-INSENSITIVE 2): involved in, IMP PMID:23718947
- EIL1A: involved in, IMP PMID:16786297; involved in, IMP PMID:25995326
- IRO2: involved in, IMP PMID:21112958
- EIL1B: involved in, IDA PMID:19798512

regulation of floral meristem growth (biological process, GO:0010080)
- FON1 (Leucine-rich repeat receptor-like kinase protein FLORAL ORGAN NUMBER1): involved in, IMP PMID:16511358; involved in, IMP PMID:15509765

regulation of floral organ abscission (biological process, GO:0060860)
- AP2-5 (APETALA2-like protein 5): involved in, IMP PMID:22408071

regulation of flower development (biological process, GO:0009909)
- AP2-2: involved in, IMP PMID:25817414; involved in, IMP PMID:22003982
- AP2-4 (APETALA2-like protein 4): involved in, IMP PMID:25817414
- AP2-5: involved in, IMP PMID:25817414; involved in, IMP PMID:22408071
- AP2-1: involved in, IMP PMID:25817414
- HD3A: involved in, IMP PMID:17446351
- FL: involved in, IMP PMID:21910771
- RFT1: involved in, IMP PMID:19762423
- G1: involved in, IMP PMID:20227044
- Q5JKX0 (cDNA clone:J013000B23, full insert sequence): involved in, IDA PMID:16820865
- FCA: involved in, IMP PMID:17597396; involved in, ISS PMID:16240176
- HD1: involved in, IMP PMID:12700762
- APO1: involved in, IMP PMID:21119645; involved in, IMP PMID:20151298; involved in, IMP PMID:15950602
- CGA1: involved in, IMP PMID:23548780
- AP2-3: involved in, IMP PMID:17144896; involved in, IMP PMID:22003982

regulation of gene expression (biological process, GO:0010468)
- MEL1: involved in, IMP PMID:17675402
- GCD1: involved in, IMP PMID:28585692

regulation of gibberellic acid mediated signaling pathway (biological process, GO:0009937)
- KIN4A: involved in, IMP PMID:21325138

regulation of growth (biological process, GO:0040008)
- GA20OX3: involved in, IMP PMID:22992000
- SERK2: involved in, IMP PMID:24482436

regulation of hydrogen peroxide biosynthetic process (biological process, GO:0010728)
- Os01g0797600: involved in, IMP PMID:21831212

regulation of hydrogen peroxide metabolic process (biological process, GO:0010310)
- STRK1 (Salt tolerance receptor-like cytoplasmic kinase 1): involved in, IMP PMID:29581216

regulation of jasmonic acid biosynthetic process (biological process, GO:0080141)
- RING454: acts upstream of or within, IMP PMID:40074903
- Os01g0797600: involved in, IMP PMID:21831212
- NINJA3: acts upstream of negative effect, IMP PMID:40074903

regulation of jasmonic acid mediated signaling pathway (biological process, GO:2000022)
- COI1A: involved in, IMP PMID:22529386
- RING454: acts upstream of or within, IMP PMID:40074903
- COI1B (Coronatine-insensitive protein homolog 1b): involved in, IMP PMID:22529386
- NINJA3: acts upstream of negative effect, IMP PMID:40074903
- TIFY3: involved in, IMP PMID:24647160

regulation of leaf development (biological process, GO:2000024)
- YUCCA8: involved in, IMP PMID:28829777; involved in, IMP PMID:17619151
- ILI4: involved in, IMP PMID:29610209
- RLI1: involved in, IMP PMID:29610209
- ADL1: involved in, IMP PMID:19665012
- ILI5: involved in, IMP PMID:27879391
- BC1: involved in, IMP PMID:29610209
- SPX2: involved in, IMP PMID:29610209
- NAL1: involved in, IMP PMID:18562767
- SPX1: involved in, IMP PMID:29610209

regulation of leaf senescence (biological process, GO:1900055)
- WSS1: involved in, IMP PMID:35693165

regulation of long-day photoperiodism, flowering (biological process, GO:0048586)
- LF: involved in, IMP PMID:21549224
- SPL11: involved in, IMP PMID:18586868
- EHD3 (PHD finger protein EHD3): involved in, IMP PMID:21284756
- EMF2B: involved in, IMP PMID:19825651
- HD16: involved in, IMP PMID:23789941
- CLF: involved in, IMP PMID:25400654

regulation of meristem development (biological process, GO:0048509)
- LOG: involved in, IMP PMID:17287810
- MADS1: involved in, IGI with UniProtKB:Q6EU39 PMID:19820190
- MADS6: involved in, IGI with UniProtKB:Q10PZ9 PMID:19820190

regulation of meristem structural organization (biological process, GO:0009934)
- ADL1: involved in, IMP PMID:19665012

regulation of mitotic sister chromatid separation (biological process, GO:0010965)
- ENL1: involved in, IMP PMID:25327517

regulation of monoatomic anion transport (biological process, GO:0044070)
- OEP21 (Outer envelope pore protein 21, chloroplastic): involved in, ISS

regulation of nuclear division (biological process, GO:0051783)
- LFR: involved in, IMP PMID:32808364

regulation of pattern recognition receptor signaling pathway (biological process, GO:0062207)
- RGA5: involved in, EXP PMID:25024433
- RGA4: involved in, EXP PMID:25024433

regulation of phosphate transport (biological process, GO:0010966)
- RLI1: involved in, IMP PMID:35640569; involved in, IMP PMID:33316467
- PHR2: involved in, IMP PMID:35640569; involved in, IMP PMID:33316467

regulation of photosynthesis (biological process, GO:0010109)
- GLO5: involved in, ISS
- GLO3: involved in, ISS
- GLO4: involved in, ISS
- GLO1: involved in, IMP PMID:19264754
- GLO2: involved in, ISS

regulation of programmed cell death (biological process, GO:0043067)
- AP25 (Aspartyl protease 25): involved in, IMP PMID:23385589
- AID1: involved in, IMP PMID:15247409
- AP37 (Aspartyl protease 37): involved in, IMP PMID:23385589
- API5: involved in, IMP PMID:21467577
- GCD1: involved in, IMP PMID:28585692

regulation of reactive oxygen species metabolic process (biological process, GO:2000377)
- WSS1: involved in, IMP PMID:35693165

regulation of response to osmotic stress (biological process, GO:0047484)
- ITPK2 (Inositol-tetrakisphosphate 1-kinase 2): involved in, IMP PMID:18421420

regulation of response to oxidative stress (biological process, GO:1902882)
- STRK1: involved in, IMP PMID:29581216

regulation of response to salt stress (biological process, GO:1901000)
- STRK1: involved in, IMP PMID:29581216

regulation of response to water deprivation (biological process, GO:2000070)
- SWI3C (SWI/SNF complex subunit SWI3C homolog): involved in, IMP PMID:32808364

regulation of response to wounding (biological process, GO:1903034)
- EIL2: involved in, IDA PMID:19798512
- EIL1B: involved in, IDA PMID:19798512

regulation of root development (biological process, GO:2000280)
- YUCCA8: involved in, IMP PMID:17619151
- Os02g0664000 (Glutathione peroxidase): involved in, IMP PMID:23683934
- NMCP1B: involved in, IMP PMID:32129897
- YUCCA1: involved in, IDA PMID:17220367; involved in, IMP PMID:29740464
- RAA1: involved in, IMP PMID:15247372

regulation of salicylic acid metabolic process (biological process, GO:0010337)
- Os01g0797600: involved in, IMP PMID:21831212

regulation of secondary shoot formation (biological process, GO:2000032)
- RCN1: involved in, IMP PMID:19140940
- NSP1: involved in, IMP PMID:22039214
- LAX1: involved in, IMP PMID:13130077
- LAX2: involved in, IMP PMID:21963665
- FZP: involved in, IMP PMID:12835399
- SPL14: involved in, IDA PMID:22960246; involved in, IDA PMID:20495565; involved in, IDA PMID:20495564

regulation of seed development (biological process, GO:0080050)
- NAC23 (NAC domain-containing protein 23): involved in, ISS PMID:27872632
- AP2-2: involved in, IMP PMID:25817414
- AP2-4: involved in, IMP PMID:25817414
- AP2-5: involved in, IMP PMID:25817414; involved in, IMP PMID:22408071
- DEP1: involved in, IMP PMID:19305410; involved in, IMP PMID:32111163
- AP2-1: involved in, IMP PMID:20713616; involved in, IMP PMID:25817414
- IPI1: involved in, IMP PMID:28298520
- G1L6: involved in, IMP PMID:29057928

regulation of seed growth (biological process, GO:0080113)
- GW2: involved in, IMP PMID:17417637
- Os01g0797600: involved in, IMP PMID:19429605
- ILI6 (Transcription factor ILI6): involved in, IMP PMID:22363621
- ILI5: involved in, IMP PMID:27879391; involved in, IMP PMID:23136524
- CWZF7: involved in, IMP PMID:31830332
- FCA: involved in, IMP PMID:17597396
- APG (Transcription factor APG): involved in, IMP PMID:22363621
- BG1: involved in, IMP PMID:26283354

regulation of shoot system development (biological process, GO:0048831)
- Os02g0664000: involved in, IMP PMID:23683934
- BHLH6: involved in, IDA PMID:15541369
- TB1 (Transcription factor TB1): involved in, IMP PMID:12581309

regulation of shoot system morphogenesis (biological process, GO:1900618)
- D3: involved in, IMP PMID:24616269

regulation of short-day photoperiodism, flowering (biological process, GO:0048587)
- LF: involved in, IMP PMID:21549224
- EZ1: involved in, IMP PMID:25400654

regulation of sodium ion transmembrane transporter activity (biological process, GO:2000649)
- HKT1;5 (Cation transporter HKT1;5): involved in, IDA PMID:28488420

regulation of starch biosynthetic process (biological process, GO:0010581)
- AP2-1: involved in, IMP PMID:20713616
- RISBZ1: involved in, IDA PMID:15685292
- GCD1: involved in, IMP PMID:29424430

regulation of starch metabolic process (biological process, GO:2000904)
- ETR2: involved in, IMP PMID:19417056

regulation of stomatal complex development (biological process, GO:2000038)
- SIK1: involved in, IMP PMID:20128882

regulation of telomere maintenance (biological process, GO:0032204)
- TBP1 (Telomere-binding protein 1): involved in, IMP PMID:17586654

regulation of timing of plant organ formation (biological process, GO:0090709)
- CYP78A11 (Cytochrome P450 78A11): involved in, IMP PMID:14711998

regulation of timing of transition from vegetative to reproductive phase (biological process, GO:0048510)
- GATA15: involved in, IMP PMID:19337211
- CINV1: involved in, IMP PMID:18317796
- HD3A: involved in, IMP PMID:17446351; involved in, IMP PMID:12407188; involved in, IMP PMID:12582636
- RFT1: involved in, IMP PMID:19762423
- Os02g0531600: involved in, IMP PMID:12148532
- FCA: involved in, IMP PMID:16240176
- EHD2: involved in, IMP PMID:18790997; involved in, IMP PMID:18725639; involved in, IMP PMID:18774969

regulation of translation (biological process, GO:0006417)
- IAA6 (Auxin-responsive protein IAA6): involved in, ISS PMID:16200395
- LOC_Os09g38420 (Cysteine--tRNA ligase CPS1 homolog, chloroplastic/mitochondrial): involved in, ISS

regulation of unidimensional cell growth (biological process, GO:0051510)
- BCL2: involved in, IMP PMID:34360554
- BCL1: involved in, IMP PMID:34360554

regulatory ncRNA-mediated post-transcriptional gene silencing (biological process, GO:0035194)
- AGO7: involved in, IMP PMID:17804793
- SHL2: involved in, IMP PMID:17804793

reproductive structure development (biological process, GO:0048608)
- DCL4: involved in, IMP PMID:17905898

resolution of DNA recombination intermediates (biological process, GO:0071139)
- ZIP4: involved in, IMP PMID:22393242

resolution of meiotic recombination intermediates (biological process, GO:0000712)
- MSH5: involved in, IMP PMID:23220939

response to UV (biological process, GO:0009411)
- EME1 (Crossover junction endonuclease EME1): involved in, IEP PMID:12869764

response to abscisic acid (biological process, GO:0009737)
- GL1-5: involved in, IEP PMID:19322663
- EMP1 (Embryonic abundant protein 1): involved in, IEP PMID:8193305; involved in, IEP PMID:8673344; involved in, IEP PMID:7599651
- VP1 (B3 domain-containing protein VP1): involved in, IEP PMID:8193305; involved in, IEP PMID:8673344; involved in, IEP PMID:7599651
- Os01g0797600: involved in, IEP PMID:19429605; involved in, IEP PMID:23420309
- SAG39: involved in, IEP PMID:20439547
- WRKY24: involved in, IDA PMID:15618416
- LTI6A (Hydrophobic protein LTI6A): involved in, IEP PMID:15656983
- ABI5: involved in, IMP PMID:18236009
- AOC: involved in, IEP
- G6PGH1 (6-phosphogluconate dehydrogenase, decarboxylating 1): involved in, IEP
- GL1-4 (Very-long-chain aldehyde decarbonylase GL1-4): involved in, IEP PMID:19322663
- CATA: involved in, IEP
- RCN1: involved in, IEP PMID:22996334
- WRKY51: involved in, IDA PMID:15618416; involved in, IDA PMID:16623886
- CATC: involved in, IEP PMID:21398647; involved in, IEP
- GL1-3 (Very-long-chain aldehyde decarbonylase GL1-3): involved in, IEP PMID:19322663
- G6PGH2 (6-phosphogluconate dehydrogenase, decarboxylating 2, chloroplastic): involved in, IEP
- GL1-2: involved in, IEP PMID:19322663
- CPK21: involved in, IMP PMID:21136139
- OAT (Ornithine aminotransferase, mitochondrial): involved in, IEP PMID:23116672
- WRKY71: involved in, IDA PMID:16623886; involved in, IDA PMID:15618416
- CATB: involved in, IEP PMID:21398647; involved in, IEP
- HSFC1B (Heat stress transcription factor C-1b): involved in, IMP PMID:22616023
